hereditary spastic paraplegia 30A
Caenorhabditis elegans, Alliance of Genome Resources disease annotations

A hereditary spastic paraplegia 30 that has material basis in heterozygous mutation in the KIF1A gene on chromosome 2q37.

Identifier: DOID:0070647
Synonyms: autosomal dominant spastic paraplegia 30; autosomal dominant spastic paraplegia 30A; spastic paraplegia 30A; SPG30A
Parent terms: is a autosomal dominant disease; is a hereditary spastic paraplegia 30
Evidence codes: IEA electronic annotation

Associated genes (1):
- unc-104 (Kinesin-like protein unc-104): implicated via orthology, IEA based on KIF1A (Hsa)
